# BODY MASS INDEX (AGEGREATER THAN50)

Organism: Homo sapiens
Source: Enrichr library GWAS Catalog 2025
Set type: genes mapped to variants associated with a trait
Resource: https://www.ebi.ac.uk/gwas

Genes (58):
- COBLL1 (cordon-bleu WH2 repeat protein like 1)
- SNTG2 (syntrophin gamma 2)
- IGSF23 (immunoglobulin superfamily member 23)
- VTI1A (vesicle transport through interaction with t-SNAREs 1A)
- AKTIP (AKT interacting protein)
- IGF2R (insulin like growth factor 2 receptor)
- EFR3B (EFR3 homolog B)
- POMC (proopiomelanocortin)
- DNAJC27 (DnaJ heat shock protein family (Hsp40) member C27)
- FTO (FTO alpha-ketoglutarate dependent dioxygenase)
- TMEM18 (transmembrane protein 18)
- SH3YL1 (SH3 and SYLF domain containing 1)
- SLC22A3 (solute carrier family 22 member 3)
- CEACAM20 (CEA cell adhesion molecule 20)
- SLC22A1 (solute carrier family 22 member 1)
- CLPTM1 (CLPTM1 regulator of GABA type A receptor forward trafficking)
- MC4R (melanocortin 4 receptor)
- CLASRP (CLK4 associating serine/arginine rich protein)
- TOMM40 (translocase of outer mitochondrial membrane 40)
- APOC1 (apolipoprotein C1)
- NECTIN2 (nectin cell adhesion molecule 2)
- CKM (creatine kinase, M-type)
- SLC22A2 (solute carrier family 22 member 2)
- EXOC3L2 (exocyst complex component 3 like 2)
- PLG (plasminogen)
- MARK4 (microtubule affinity regulating kinase 4)
- ACP1 (acid phosphatase 1)
- PMAIP1 (phorbol-12-myristate-13-acetate-induced protein 1)
- SCN3A (sodium voltage-gated channel alpha subunit 3)
- MAS1 (MAS1 proto-oncogene, G protein-coupled receptor)
- BCL3 (BCL3 transcription coactivator)
- ZNF180 (zinc finger protein 180)
- GEMIN7 (gem nuclear organelle associated protein 7)
- PTRHD1 (peptidyl-tRNA hydrolase domain containing 1)
- PPP1R37 (protein phosphatase 1 regulatory subunit 37)
- ADCY3 (adenylate cyclase 3)
- APOE (apolipoprotein E)
- ALKAL2 (ALK and LTK ligand 2)
- KLC3 (kinesin light chain 3)
- PVR (PVR cell adhesion molecule)
- CBLC (Cbl proto-oncogene C)
- DNMT3A (DNA methyltransferase 3 alpha)
- GRB14 (growth factor receptor bound protein 14)
- BLOC1S3 (biogenesis of lysosomal organelles complex 1 subunit 3)
- IRX3 (iroquois homeobox 3)
- ZNF229 (zinc finger protein 229)
- LPA (lipoprotein(a))
- ERCC1 (ERCC excision repair 1, endonuclease non-catalytic subunit)
- RELB (RELB proto-oncogene, NF-kB subunit)
- NCOA1 (nuclear receptor coactivator 1)
- CENPO (centromere protein O)
- CADM1 (cell adhesion molecule 1)
- RPGRIP1 (RPGR interacting protein 1)
- CHD9 (chromodomain helicase DNA binding protein 9)
- BCAM (basal cell adhesion molecule (Lutheran blood group))
- DTNB (dystrobrevin beta)
- SLC38A11 (solute carrier family 38 member 11)
- TCF7L2 (transcription factor 7 like 2)
